Organism: Canis lupus familiaris
Source: miRDB v6.0
Method: targets predicted by MirTarget, scored from 50 to 100; a score above 80 is most likely real

Predicted targets, score 80 to 90 (26):
ARL2BP, ATL3, CASQ1, CTDNEP1, CXCL14, ESR1, EXOSC3, GCNT2, GP1BA, HIGD1A, HNF4A, INSM2, KIF24, KLF3, LOC100682772, MCCD1, MYH14, PAK6, PDE7B, RRAGC, SEC16A, SENP5, STX7, SYNPO2L, TIMCC,
WHR1

Predicted targets, score 90 to 100 (4):
- ADAR (adenosine deaminase RNA specific)
- LOC480476 (intercellular adhesion molecule 5)
- RHEB (Ras homolog, mTORC1 binding)
- SART3 (spliceosome associated factor 3, U4/U6 recycling protein)

Transcript models since retired from RefSeq, score 80 or more (38):
XM_003638810, XM_003638811, XM_003640029, XM_005615522, XM_005617207, XM_005617524, XM_005620209, XM_005620210, XM_005620211, XM_005621538, XM_005625101, XM_005635089, XM_005638236, XM_005639605, XM_005640010, XM_005642403, XM_014106760, XM_014110156, XM_014110189, XM_014110190, XM_014110540, XM_014113718, XM_014113721, XM_014114137, XM_014114467,
XM_014114870, XM_014114871, XM_014114875, XM_014114876, XM_014114878, XM_014116407, XM_014116408, XM_014116410, XM_014121029, XM_535430, XM_545156, XM_847003, XM_847637

microRNA: cfa-miR-8853
